# HTLV-I Infections

Organism: Homo sapiens
Source: Rat Genome Database disease ontology annotations
Evidence codes: IAGP association of genotype and phenotype

Diseases caused by HUMAN T-LYMPHOTROPIC VIRUS 1.

Genes annotated directly (1):
- CD209 (CD209 molecule): susceptibility, IAGP PMID:19264667

Further genes annotated to more specific terms (14):
C3, CTLA4, CXCL8, FOXP3, HLA-DQB1, HNRNPA1, IFNL1, IL21, IL27, KLRK1, MMP2, NFKB1, TNFRSF18, ZEB1

Identifier: DOID:9002670
Synonyms: HTLV-I Infection; Human T-lymphotropic virus 1 infectious disease
Parent terms: is a Deltaretrovirus Infections
Child terms with annotated genes: HTLV-1-associated myelopathy/tropical spastic paraparesis (14)
